Disease: nephritis
Species: Rattus norvegicus
Database: Alliance of Genome Resources disease annotations
Description: A kidney disease that is characterized by an inflammation of the kidneys.
Identifier: DOID:10952
Synonyms: nephritides
Parent terms: is a kidney disease; is a Inflammation
Child terms with annotated genes: lupus nephritis (39); interstitial nephritis (25); Alport syndrome (8); pyelitis (16); glomerulonephritis (251)
Evidence codes: IDA direct assay; IEA electronic annotation; IEP expression pattern; IMP mutant phenotype

Associated genes (36):
- Cyp2j4 (cytochrome P450, family 2, subfamily j, polypeptide 4): implicated, IMP PMID:25840911; IMP (Cyp2j4<em1Sage>) PMID:25840911
- Ptk2b (protein tyrosine kinase 2 beta): implicated, IDA PMID:25176084
- Il4 (interleukin 4): marker, IEP PMID:7967345
- Cxcr2 (C-X-C motif chemokine receptor 2): implicated, IMP PMID:11313419
- Ptk2 (protein tyrosine kinase 2): implicated, IDA PMID:25176084
- Ppara (peroxisome proliferator activated receptor alpha): implicated, IDA PMID:20671072
- Ifng (interferon gamma): marker via orthology, IEA based on IFNG (Hsa)
- Cfl1 (cofilin 1): marker, IEP PMID:26450610
- Rag1 (recombination activating 1): implicated, IMP PMID:23364523; IMP (Rag1<em1Mcwi>) PMID:23364523
- Parp1 (poly (ADP-ribose) polymerase 1): implicated via orthology, IEA based on PARP1 (Hsa)
- Ace (angiotensin I converting enzyme): implicated via orthology, IEA based on ACE (Hsa)
- Ccl2 (C-C motif chemokine ligand 2): marker via orthology, IEA based on CCL2 (Hsa)
- Mmp2 (matrix metallopeptidase 2): implicated, IMP (Mmp2<em2Mcwi>) PMID:37643020; IMP PMID:37643020
- Smad7 (SMAD family member 7): marker, IEP PMID:11170839
- Itga4 (integrin subunit alpha 4): implicated, IMP PMID:9773789
- Shc1 (SHC adaptor protein 1): implicated, IMP PMID:27270176; IMP (Shc1<em5Mcwi>) PMID:27270176 | marker, IEP PMID:27270176
- Ccl12 (C-C motif chemokine ligand 12): marker via orthology, IEA based on CCL2 (Hsa)
- Serpinb7 (serpin family B member 7): marker, IEP PMID:11473647
- Casp8 (caspase 8): marker, IEP PMID:28039298
- Ccnd2 (cyclin D2): marker, IEP PMID:15654821
- Agt (angiotensinogen): marker, IEP PMID:22089474
- Smad6 (SMAD family member 6): marker, IEP PMID:11170839
- Itgb2 (integrin subunit beta 2): implicated, IMP PMID:8773354
- Edn1 (endothelin 1): marker, IEP PMID:9176845
- Postn (periostin): marker, IEP PMID:22403621
- Ccl3 (C-C motif chemokine ligand 3): marker, IEP PMID:21370451
- Sirt6 (sirtuin 6): marker via orthology, IEA based on SIRT6 (Hsa)
- Snrpd1 (small nuclear ribonucleoprotein D1 polypeptide): implicated via orthology, IEA based on SNRPD1 (Hsa) | implicated, IDA PMID:11771960
- Itgal (integrin subunit alpha L): implicated, IMP PMID:8773354
- Nos3 (nitric oxide synthase 3): implicated via orthology, IEA based on NOS3 (Hsa)
- Agtr1a (angiotensin II receptor, type 1a): implicated, IMP PMID:12077487; IMP PMID:22089474
- Col1a1 (collagen type I alpha 1 chain): marker, IEP PMID:17977875
- Icam1 (intercellular adhesion molecule 1): implicated, IMP PMID:8773354
- Hp (haptoglobin): marker, IEP PMID:24029866
- Nppb (natriuretic peptide B): implicated, IMP PMID:26063669; IMP (Nppb<em2Mcwi>) PMID:26063669
- Foxc2 (forkhead box C2): implicated via orthology, IEA based on FOXC2 (Hsa)

Further genes annotated to more specific terms (253):
A2m, Abca1, Ackr1, Acsm3, Actn1, Actn2, Actn3, Actn4, Actr3, Add1, Add2, Adm, Ager, Agtr1b, Agtr2, Aif1, Alox15, Alox5ap, Ambp, Angpt2, Anln, Anlnl1, Anxa5, Apoa1, Apoc3,
Apoe, Apol2, Apol7al1, Apol7bl1, Apol9a, Axl, B2m, Bax, Bcl2, Bdkrb1, Bmp7, C1qa, C3, C6, C7, Calca, Casp9, Ccl1, Ccl11, Ccl17, Ccl20, Ccl22, Ccl4, Ccl5, Ccl7,
Ccn2, Ccr5, Ccr6, Cd14, Cd163, Cd2ap, Cd40, Cd40lg, Cd59b, Cd80, Cdk2, Cdkn1a, Cdkn1b, Cfb, Cfh, Cfi, Chga, Clu, Cmas, Cndp1, Col4a3, Col4a4, Col4a5, Crb2, Crp,
Csf1, Csf1r, Ctla4, Cx3cl1, Cx3cr1, Cxcl12, Cxcr1, Cyb5a, Dgke, Dusp1, Egf, Ep300, F2, F5, Fabp1, Fan1, Fas, Fbn1, Fcar, Fcgr2a, Fcgr2al1, Fcgr2b, Fcgr3a, Fgfr1, Fn1,
Fos, Gadd45g, Gas6, Gdnf, Gja5, Havcr1, Havcr1l1, Havcr1l2, Hbegf, Hr, Hspb1, Igf1r, Il10, Il13, Il17a, Il18, Il1a, Il1b, Il1rn, Il3, Inf2, Itga3, Itga8, Itgam, Itgb1,
Itgb3, Jund, Klkb1, Lcn2, Lgals1, Lipc, LOC120093819, Lpl, Lrp2, Lrpap1, Ltbp1, Ltc4s, Magi2, Map3k5, Mapk14, Mapk8, Mbl2, Mif, Mir125a, Mir20a, Mme, Mmp1, Mmp12, Mmp14, Mmp3,
Mmp9, Mpo, Mpv17, Ms4a1, Mthfr, Mtor, Mtr, Muc20, Myh9, Myo1e, Myo9a, Myoc, Nfe2l2, Ngf, Nos2, Nphs1, Nphs2, Npnt, Nppa, Nqo1, Nr3c1, Nr4a1, Otub1, Otub1l1, Pax2,
Pdcd1, Pde5a, Pdgfb, Pdgfd, Pf4, Pfn1, Pgf, Pias1, Pla2g7, Plaur, Plce1, Plekha7, Pparg, Ppp3ca, Ppp3cb, Prf1, Ptafr, Ptger2, Ptger3, Ptgs1, Ptpru, Rap1gap, Rapgef1, Rbp4, Retn,
Rgs2, Rhoa, Rnls, RT1-B, RT1-Ba, RT1-Bb, RT1-Db1, RT1-Db2, RT1-Hb-ps1, Scgb1a1, Sele, Sell, Selp, Serpine1, Shh, Slit2, Smad1, Snrpe, Snrpel1, Snrpepl2, Sox18, Sparc, Spp1, Spry2, Srgap1,
Stat4, Stat6, Syk, Tbxas1, Tf, Tgfbr2, Timd2, Tlr1, Tlr9, Tmem63c, Tnf, Tnfaip2, Tnfrsf11b, Tnfrsf1a, Tnfrsf1b, Tnfsf13b, Tnfsf14, Tpo, Trim8, Trpc6, Tslp, Vcam1, Vegfa, Vldlr, Vwf,
Was, Xcl1, Xdh
